Organism: Homo sapiens
Source: DisGeNET, all sources
Class: Disease or Syndrome

Score 0.1 to 0.3 (17):
CLEC7A, IL12A, IL12RB1, IRF5, POU2AF1, SPIB, STAT1, USP8, TNFSF15, TRAF3IP2, TNPO3, CDH23, CARD9, MMEL1, DOCK8, IL17RC, SDR9C7

Score below 0.1, mostly text-mined (10):
LYST, VPS13B, ATR, COX8A, CYLD, POLR2A, SLN, TNMD, RNA28SN5, MFT2

Disease: Onychomycosis
UMLS: C0040261
